Kinase: LRRK1 (leucine rich repeat kinase 1)
Organism: Homo sapiens
Source: KEA3, BioGRID 2021 library
Content: binding partners from BioGRID

Interacting proteins (86):
CD2BP2, BAG1, CLVS1, KIF20A, NAP1L1, MATK, C9orf163, LYZ, SNX9, TCF25, MAP4K1, VGLL4, FLT4, PLK1, BLOC1S5, SNX21, TIRAP, C11orf52, ITCH, GAK, STUB1, EGFR, ODF2, NEDD4, HNRNPK,
TEC, BCR, PPM1B, PAK4, INPP5D, SCEL, NUDT16L1, HSPA8, PDCD4, DAPK1, SH2D2A, CDC37, CKAP2, ECHS1, S100A8, CUL3, INPPL1, ASAP1, LRRK2, PTPN11, BRCA1, FOXP1, LRRK1, ABL1, FAM184A,
SQSTM1, HSP90AA1, EPHA8, RAB29, VAPA, MTG1, BAG2, CCL21, CWC15, RET, CPLX3, FBXL14, RSU1, CHGB, CIMIP4, DOK3, DNAJA1, GAB2, PAK6, CCT2, FKBP5, FGFR2, RIMS1, BAG5, BAG3,
SOS1, GNAZ, ENKUR, CDC42EP3, GPBP1L1, SOS2, CBLB, NEK1, POLR2M, SHC1, GRB2
